# PMC8186667-Table 1.XLSX-13 Final Marker Genes-13 Marker Genes Co-Regulated By Down-Regulated miRNAs And hypo-DNA Methylation

Organism: Homo sapiens
Source: Enrichr library Rummagene signatures
Set type: gene sets mined from supplementary tables of open-access papers
Resource: https://rummagene.com/

Labelled down (11):
- BMP4 (bone morphogenetic protein 4)
- COL3A1 (collagen type III alpha 1 chain)
- CYP1B1 (cytochrome P450 family 1 subfamily B member 1)
- ETS1 (ETS proto-oncogene 1, transcription factor)
- FGFR1 (fibroblast growth factor receptor 1)
- IRS1 (insulin receptor substrate 1)
- KLF5 (KLF transcription factor 5)
- PELI1 (pellino E3 ubiquitin protein ligase 1)
- RDH10 (retinol dehydrogenase 10)
- SERTAD2 (SERTA domain containing 2)
- ZNF566 (zinc finger protein 566)

Study: PMC8186667
